Organism: Homo sapiens
Source: Enrichr library ARCHS4 Tissues
Set type: genes most highly and specifically expressed in a cell line or tissue across uniformly processed public RNA-seq samples
Resource: http://amp.pharm.mssm.edu/archs4

Genes (2315):
A1BG, A1CF, A2M, AADAC, AADACP1, AADAT, ABAT, ABCA1, ABCA4, ABCA6, ABCA8, ABCA9, ABCB11, ABCB4, ABCB6, ABCC11, ABCC2, ABCC3, ABCC6, ABCC6P1, ABCC6P2, ABCC9, ABCG5, ABCG8, ABHD14A-ACY1,
ABI3BP, ABLIM3, ACAA1, ACAA2, ACACB, ACAD11, ACADL, ACADSB, ACADVL, ACAT1, ACBD3, ACBD4, ACE2, ACKR3, ACKR5, ACMSD, ACO1, ACOT12, ACOT4, ACOT6, ACOX1, ACOX2, ACR, ACSF2, ACSL1,
ACSM1, ACSM2A, ACSM2B, ACSM3, ACSM5, ACSM5P1, ACSM6, ACSS3, ACTR3C, ACVRL1, ACY1, ACY3, ADAM20, ADAM20P1, ADAM32, ADAMTS1, ADAMTS12, ADAMTS13, ADAMTS16, ADAMTS17, ADAMTS2, ADAMTS4, ADAMTS9, ADAMTSL2, ADAMTSL4,
ADCY10, ADCY4, ADGRA3, ADGRD1, ADGRF5, ADGRG6, ADGRG7, ADGRL2, ADGRL4, ADH1A, ADH1B, ADH1C, ADH4, ADH6, ADI1, ADIPOR2, ADIRF, ADM, ADM2, ADORA2BP1, ADRA1A, ADRA1B, ADRA2B, ADRM1, ADSS1,
AEBP1, AFAP1L1, AFDN, AFF4, AFM, AFMID, AFP, AGAP5, AGAP9, AGBL2, AGFG2, AGMAT, AGMO, AGPAT2, AGT, AGTR1, AGXT, AGXT2, AHCYP2, AHSG, AIG1, AJUBA, AK1, AK4, AK4P1,
AKAP12, AKAP17A, AKR1B10, AKR1B15, AKR1C1, AKR1C2, AKR1C3, AKR1C4, AKR1C5P, AKR1C6P, AKR1C8, AKR1D1, AKR7A3, AKR7L, ALAD, ALAS1, ALB, ALDH1B1, ALDH1L1, ALDH2, ALDH3A2, ALDH4A1, ALDH6A1, ALDH8A1, ALDOB,
ALDOC, ALG2, ALG5, ALKAL1, ALLC, ALOX12P2, ALPL, ALS2, ALS2CL, AMBP, AMDHD1, AMHR2, AMOTL1, AMT, ANG, ANGPTL3, ANGPTL4, ANGPTL6, ANGPTL8, ANKEF1, ANKRD20A19P, ANKRD28, ANKRD37, ANKRD55, ANKRD6,
ANKS4B, ANO1, ANO6, ANPEP, ANXA10, ANXA13, ANXA2, ANXA4, ANXA5, ANXA8, ANXA8L1, ANXA9, AOC1, AOC3, AOC4P, AOX1, AOX3P, AP2S1, AP3S1, APLNR, APOA1, APOA2, APOA4, APOA5, APOB,
APOC1, APOC1P1, APOC2, APOC3, APOC4, APOC4-APOC2, APOE, APOF, APOH, APOL1, APOL5, APOL6, APOM, AQP7, AQP7P1, AQP7P4, ARF4, ARFGAP1, ARFGAP3, ARFGEF2, ARG1, ARGFXP1, ARHGAP24, ARHGAP29, ARHGAP42,
ARHGEF15, ARHGEF16, ARHGEF28, ARID3C, ARL1, ARL5B, ARSD, ARSF, ARSJ, ARSL, ARSLP1, AS3MT, ASAP3, ASB4, ASB9, ASGR1, ASGR2, ASIC4, ASIC5, ASL, ASNSP3, ASPDH, ASPG, ASPH, ASPN,
ASS1, ASS1P2, ASS1P5, ATF3, ATF5, ATG9A, ATOH7, ATOSA, ATP11C, ATP13A3, ATP2B2, ATP5F1AP10, ATP6V1G1P7, ATP7B, ATP8B1, AURKC, AVIL, AVPI1, AVPR1A, AZGP1, AZGP1P1, B3GAT1, B4GALNT2, B4GALT1, B4GALT4,
BAAT, BACE1, BACE2, BAD, BAG3, BAIAP2L1, BAMBI, BANF1P2, BBOX1, BCAM, BCAR1, BCAR3, BCHE, BCKDHA, BCKDK, BCL2L10, BCL3, BCL6, BCL6B, BCO2, BDH1, BDKRB1, BEST3, BET1, BET1L,
BGN, BHLHA15, BHLHE40, BHMT, BHMT2, BLTP3B, BLVRB, BMP1, BMP10, BMP2, BMPER, BMS1P17, BMX, BNIP3, BOK, BPHL, BPIFA4P, BPIFB2, BPNT2, BTBD16, BTBD19, C1GALT1P2, C1QB, C1QC, C1QTNF1,
C1QTNF5, C1QTNF6, C1R, C1RL, C1S, C2, C3, C3CER1, C3orf85, C3P1, C4A, C4B, C4BPA, C4BPB, C4B_2, C5, C6, C7, C8A, C8B, C8G, C9, CA12, CA5A, CA9,
CADPS2, CALCA, CALCRL, CALD1, CALR4P, CALU, CAMK2D, CAMSAP3, CAPN12, CAPN5, CAPZA3, CARD10, CAV1, CAV2, CAVIN1, CBLB, CBLC, CBR1, CBR4, CBS, CCDC144NL, CCDC148, CCDC38, CCDC47, CCDC68,
CCDC83, CCL14, CCL15, CCL15-CCL14, CCL16, CCL19, CCL2, CCL20, CCL21, CCL26, CCN1, CCN2, CCN4, CCND1, CCND2P1, CCNG1P1, CCNL2, CCNP, CCNYL1, CCT8P1, CD163, CD276, CD302, CD5L, CD68,
CD81, CD9, CD93, CD99P1, CDA, CDC37L1, CDC42BPA, CDC42EP1, CDH1, CDH19, CDH2, CDH5, CDHR2, CDHR5, CDK2AP2, CDKN1A, CDNF, CDO1, CDR2L, CDRT4, CEACAM1, CEACAM16, CEACAM19, CEBPD, CECR2,
CEMIP2, CEP95, CERS4, CES1, CES1P1, CES1P2, CES3, CES5A, CETP, CFAP221, CFAP57, CFAP69, CFB, CFH, CFHR1, CFHR3, CFHR4, CFHR5, CFI, CFL1P1, CFL2, CFP, CFTR, CGN, CGNL1,
CHAD, CHD1L, CHDH, CHMP1B2P, CHP2, CHPF, CHRD, CHRDL2, CHRM5, CHRNA4, CHST13, CHST4, CHST9, CIB1, CIDEB, CLCN5, CLDN1, CLDN12, CLDN14, CLDN19, CLDN2, CLDN3, CLDN34, CLDN5, CLDN7,
CLEC14A, CLEC1B, CLEC4G, CLEC4M, CLIC4, CLMN, CLOCK, CLRN3, CLTRN, CLU, CMBL, CMYA5, CNDP1, CNGA1, CNKSR3, CNN2P3, CNN3, CNOT12, CNTNAP3B, CNTNAP3P2, COBL, COBLL1, COG3, COL14A1, COL18A1,
COL1A1, COL1A2, COL27A1, COL3A1, COL4A1, COL4A2, COL5A1, COL5A2, COL6A1, COL6A2, COL6A3, COLEC10, COLEC11, COLGALT1, COPB1, COX5BP2, COX6B1P4, COX7A1, COXFA4L2, CP, CPB2, CPLX4, CPM, CPN1, CPN2,
CPQ, CPS1, CPT2, CRAT, CRB3, CREB3L2, CREB3L3, CRIP2, CRIPAK, CRISPLD2, CRLS1, CROCC2, CROT, CRP, CRYAA, CRYBB3, CRYM, CRYZ, CSAD, CSPP1, CTAGE3P, CTBS, CTH, CTHRC1, CTIF,
CTNNAL1, CTNND1, CTPS2, CTSB, CTSL, CTSLP1, CTSLP2, CTSV, CTTN, CTXND1, CUX2, CXADR, CXCL1, CXCL12, CXCL2, CXCL8, CXCL9, CXCR2P1, CYB5A, CYGB, CYP11A1, CYP17A1, CYP1A1, CYP1A2, CYP1B1,
CYP21A1P, CYP21A2, CYP26A1, CYP27A1, CYP2A13, CYP2A6, CYP2A7, CYP2B6, CYP2B7P, CYP2C18, CYP2C19, CYP2C8, CYP2C9, CYP2D6, CYP2D7, CYP2E1, CYP2G1P, CYP2J2, CYP39A1, CYP3A4, CYP3A43, CYP3A5, CYP3A51P, CYP3A7, CYP3A7-CYP3A51P,
CYP46A1, CYP4A11, CYP4A22, CYP4F10P, CYP4F11, CYP4F12, CYP4F2, CYP4F22, CYP4F23P, CYP4F3, CYP4F60P, CYP4X1, CYP4Z1, CYP7A1, CYP7B1, CYP8B1, CYSTM1, DAB2, DACT2, DAP, DBH, DCAF6, DCDC2, DCN, DCST2,
DCUN1D3, DCUN1D4, DDAH1, DDC, DDIT3, DDIT4, DDT, DDX3Y, DECR2, DEFB1, DENND2C, DENND4A, DENND4C, DEPDC7, DERA, DERL2, DGAT2, DHODH, DHRS1, DHRS2, DHRS3, DHTKD1, DIDO1, DIP2C-AS1, DIPK2A,
DKK4, DLC1, DLGAP4, DLL4, DMD, DMGDH, DMRTA1, DNAH11, DNAH12, DNAH5, DNAH6, DNAJB11, DNAJB9, DNAJC1, DNAJC16, DNAJC22, DNAJC25, DNAJC3, DNASE1L3, DNHD1, DNMT3L, DOCK1, DOCK4, DOCK5, DOCK6,
DPAGT1, DPPA2P4, DPPA3, DPT, DPYD, DPYS, DRC7, DSG1, DSP, DST, DUOX2, DUSP10, DUSP23, DUSP5, DUSP6, DUSP9, DYNAP, DYNLT3, DYSF, EBP, ECE1, ECHDC2, ECHDC3, ECHS1, ECI2,
ECM1, ECM2, ECSCR, EDA, EDEM1, EEF1B2P5, EFCAB13, EFCAB5, EFCAB6, EFEMP1, EFHD1, EFNA1, EFNA2, EGFL7, EGFLAM, EGFR, EGLN1, EGLN3, EGR1, EHD2, EHHADH, EIF2AK3, EIF4EBP1, EIF6, ELF3,
ELFN1, ELL2, ELN, ELOVL2, EMCN, EMP1, ENG, ENPEP, ENPP1, ENPP3, ENPP7, ENPP7P8, ENTPD5, ENTPD7, ENTPD8, EP400P1, EPAS1, EPB41L4B, EPB41L5, EPHA1, EPHA2, EPHB4, EPHX1, EPHX2, EPO,
EPOR, EPPIN, EPS8, EPS8L2, ERBB3, ERBB4, ERI2, ERICH5, ERICH6B, ERN1, ERO1A, ERP44, ERRFI1, ERVW-1, ESAM, ESPN, ESPNP, ESR1, ESRP2, ETFDH, ETHE1, ETNK2, ETNPPL, ETV5, EVA1A,
EVI5, EVPLL, EXOC3L2, EXOC3L4, EXT1, F10, F11, F11R, F12, F13B, F2, F5, F7, F9, FABP1, FADS6, FAH, FAM110C, FAM114A1, FAM13A, FAM149A, FAM151A, FAM162A, FAM163B, FAM167B,
FAM169BP, FAM170A, FAM180A, FAM20A, FAM47E, FAM47E-STBD1, FARP1, FBLN1, FBN1, FBP1, FBXL21P, FBXO15, FBXO16, FBXO17, FBXO24, FBXO25, FBXO39, FBXW11P1, FBXW5, FCAMR, FCGRT, FCHO2, FCN2, FCN3, FCRL5,
FERMT2, FETUB, FGA, FGB, FGF21, FGFR2, FGFR3, FGFR4, FGG, FGGY, FGL1, FICD, FITM1, FKBP11, FKBP7, FKBP9, FLNB, FLRT3, FLT1, FLT4, FMNL2, FMO3, FMO4, FMO5, FMOD,
FN1, FN3K, FNDC3B, FNDC3CP, FNDC4, FNIP2, FOLH1, FOLH1B, FOSL1P1, FOXA1, FOXA2, FOXA3, FOXC2, FOXN4, FOXO1, FRG1CP, FRK, FRMD4A, FRMD6, FRRS1, FST, FSTL1, FSTL3, FTCD, FTLP14,
FTOP1, FUOM, FUT6, FXYD1, FYTTD1P1, FZD4, FZD5, G0S2, G6PC1, GABRE, GABRP, GABRR2, GADD45A, GADD45B, GADL1, GAL3ST1, GALE, GALK1, GALM, GALNT18, GAMT, GAPDHP23, GAPDHP40, GAPDHP45, GAPDHP59,
GAS2, GASK1A, GATA4, GATA6, GATM, GBA3, GBE1, GBP7, GC, GCGR, GCKR, GCLC, GCNT1P3, GDA, GDF15, GDF2, GDF7, GDNF, GDPD4, GFPT1, GGCX, GGNBP1, GGT1, GGT5, GHR,
GID8, GIPC2, GJA1, GJA4, GJB1, GJB2, GJC3, GLCE, GLDC, GLIS3, GLOD5, GLP2R, GLRX, GLS2, GLT8D1, GLTPD2, GLUD1, GLUD2, GLYAT, GLYATL1, GLYCTK, GMNC, GMPPA, GNA14, GNAT1,
GNE, GNG11, GNG12, GNMT, GNPNAT1, GNRH2, GOLGA2, GOLGA2P5, GOLGA4, GOLGA5, GOLGA6A, GOLGA6B, GOLGA6D, GOLGB1, GOLT1A, GOLT1B, GOT1, GPAA1P1, GPAA1P2, GPAM, GPC3, GPC6, GPD1, GPER1, GPLD1,
GPR108, GPR143, GPR37, GPR39, GPR4, GPR88, GPRC5C, GPT2, GPX2, GPX3, GRAMD1C, GRAMD2B, GRB10, GRB14, GRB7, GREB1L, GREM2, GRHL1, GRPEL1, GRTP1, GSDMB, GSTA1, GSTA2, GSTA6P, GSTA7P,
GSTA8P, GSTO1, GSTT2B, GTF2IP23, GTF2IP7, GUCD1, GUCY2EP, GULOP, GXYLT1P4, GXYLT1P6, GYG2, GYS2, H1-0, H2AC3P, H2BC12, H4C9, H6PD, HAAO, HABP2, HAL, HAMP, HAND2, HAO1, HAO2, HAS2,
HDAC6, HDLBP, HERPUD1, HES1, HGD, HGFAC, HHEX, HHIP, HID1, HIGD1C, HILPDA, HJV, HKDC1, HLF, HM13, HMCN2, HMGB1P27, HMGB3P10, HMGCL, HMGCS2, HMGN1P24, HMGN2P47, HMOX1, HNF1A, HNF1B,
HNF4A, HNF4G, HNMT, HOGA1, HOMER2, HORMAD2, HPD, HPGD, HPN, HPR, HPX, HRG, HS3ST3B1, HSBP1L1, HSD11B1, HSD17B13, HSD17B2, HSD17B3, HSD17B4, HSD17B6, HSD3B2, HSD3B7, HSDL2, HSP90B1, HSPA5,
HSPB2, HSPB9, HSPG2, HTR3B, HTRA1, HYAL1, HYAL2, HYOU1, IBTK, ICAM1, ID1, IDH1, IER3, IFI27, IFI44, IFI44L, IFITM1, IFITM3, IFNGR1, IFNW1, IFT43, IGF1, IGF2, IGFALS, IGFBP1,
IGFBP2, IGFBP3, IGFBP4, IGFBP5, IGFBP6, IGFL2, IGFL4, IGHG1, IGHG4, IGSF23, IGSF9, IHH, IL13RA1, IL17RB, IL18R1, IL1R1, IL1RAP, IL1RAPL2, IL22RA1, IL27, IL32, IL33, IL33R, IL36R, IL4R,
IL6, IL6ST, INF2, INHA, INHBA, INHBB, INHBC, INHBE, INS-IGF2, INSIG2, INSL4, INSR, IP6K3, IRAK2, IRF6, ISG15, ISG20, ISLR, ISM1, ITGA1, ITGA10, ITGA5, ITGAV, ITGB5, ITGBL1,
ITIH1, ITIH2, ITIH3, ITIH4, ITPRID1, ITPRIPL2, IYD, JCAD, JOSD2, KAAG1, KALRN, KANK1, KANK3, KANK4, KARS1P2, KCNAB1, KCNJ8, KCTD9, KCTD9P4, KDELR1, KDELR2, KDELR3, KDR, KHK, KIAA1217,
KIAA1671, KIF12, KIF13B, KIF28P, KIFC3, KIRREL1, KISS1, KLB, KLF15, KLF4, KLF9, KLHDC7A, KLKB1, KMO, KNG1, KPNA7, KRT16P1, KRT17P4, KRT17P5, KRT17P7, KRT17P8, KRT18, KRT18P34, KRT19, KRT19P4,
KRT7, KRT8, KRT8P41, KYNU, L3MBTL4, LACTB, LAD1, LAMA4, LAMA5, LAMB1, LAMB2, LAMC1, LAMC3, LARP1B, LATS2, LBP, LBX2, LCAT, LCN12, LDB2, LDHA, LDHC, LDHD, LDLRAD2, LEAP2,
LECT2, LEFTY2, LEPR, LGALS1, LGALS4, LGR4, LGR5, LGSN, LIFR, LILRB4, LILRB5, LIMS2, LIMS3, LIMS4, LINC00933, LINGO4, LIPC, LIPG, LLGL2, LMAN1, LMAN2, LMNA, LMO7, LOC102724560, LONP1,
LOX, LOXL2, LPA, LPAL2, LPIN2, LRCOL1, LRG1, LRIF1, LRIG3, LRP1, LRRC2, LRRC3, LRRC31, LRRC32, LRRC37A14P, LRRC75B, LRRC8A, LSMEM1, LSR, LTBP1, LTO1P1, LUM, LURAP1L, LY6E, LYPD6B,
LYSMD3, LYVE1, MAB21L4, MACO1, MAGT1, MAJIN, MAL2, MANF, MAOA, MAOB, MARCO, MARK2P4, MASP1, MASP2, MAT1A, MBL1P, MBL2, MBNL2, MCAM, MCC, MCCC2, MCEE, MCFD2, MED28P8, MEDAG,
MEF2A, MEIOB, MERTK, MET, MFAP2, MFSD2A, MGP, MGST1, MGST2, MIA2, MIA3, MIMS1, MLF2, MLIP, MLPH, MLXIPL, MME, MMP14, MMP15, MMP2, MMRN1, MMRN2, MMUT, MOCOS, MOCS1,
MOGAT1, MOGAT2, MOGAT3, MORF4L2, MPC2, MPPED1, MPST, MPZL2, MROH2A, MROH2B, MROH9, MRPL35P2, MRPS36P4, MSANTD3, MSMO1, MST1, MST1L, MST1P2, MT-TP, MT1A, MT1B, MT1DP, MT1E, MT1F, MT1G,
MT1H, MT1JP, MT1L, MT1M, MT1P1, MT1X, MT1XP1, MT2A, MTARC1, MTARC2, MTCO1P17, MTCYBP21, MTERF2, MTFP1, MTFR1, MTND4P19, MTND4P20, MTND5P1, MTND6P21, MTSS1, MTUS1, MUC20, MUC20P1, MUC3A, MUC6,
MXI1, MYCT1, MYDGF, MYH14, MYL9, MYLK, MYO1B, MYO1C, MYO1E, MYO5B, MYO6, MYO7A, MYOF, MYOM1, MYORG, MYRIP, NAA60, NADK2, NAGS, NAMPT, NAMPTP1, NANOGP6, NAT2, NAT8, NAV2,
NBPF10, NBPF12, NBPF13P, NBPF14, NBPF15, NBPF19, NBPF20, NBPF8, NCAPD2P1, NCAPGP1, NDEL1, NDRG1, NDRG2, NDST1, NDUFB4P8, NEB, NECAB2, NECTIN2, NEU4, NFIC, NFIL3, NFKBIZ, NGEF, NGF, NGFR,
NHERF2, NHSL1, NID1, NINJ1, NINL, NIPAL1, NIT2, NLRP11, NMRK1, NNMT, NOL3, NOS3, NOSTRIN, NOTCH4, NOTUM, NPAP1, NPAS2, NPBWR1, NPC1L1, NPIPB11, NPIPB15, NPR1, NPY1R, NPY6RP, NR0B2,
NR1H4, NR1I2, NR1I3, NR2E3, NR2F2, NR2F6, NR5A2, NRAP, NRBF2, NRN1, NRP1, NRTN, NSUN6, NT5E, NTF3, NUDT16L2P, NUGGC, NUPR1, NXF3, NXF5, NXNL2, OAF, OASL, OCEL1, OCLN,
OGDHL, OIT3, OMP, ONECUT1, ONECUT2, OOSP1P2, OPLAH, OPN1SW, OPTN, OR2I1, OR5AK4P, OR7A19P, OR7A5, OR7E14P, OR7M1P, ORAI3, ORM1, ORM2, OSBP, OSER1, OSGIN1, OSMR, OSTC, OTC, OVGP1,
OXER1, P4HA1, P4HA2, P4HB, PABPC1L, PACRG, PAGE5, PAH, PALM2AKAP2, PALM3, PALMD, PANK1, PAPPA, PAPSS2, PAQR9, PARD3, PARVA, PAWR, PBLD, PC, PCBD1, PCCA, PCDH1, PCK1, PCK2,
PCOLCE, PCOLCE2, PCSK6, PCSK9, PCTP, PCYOX1, PDE11A, PDE2A, PDE7B, PDE8A, PDGFRA, PDIA4, PDIA5, PDIA6, PDK4, PDLIM1, PDLIM5, PDX1, PDXDC2P, PDZK1, PEAR1, PECR, PELO, PER1, PERP,
PEX11A, PFKFB1, PFN1P2, PFN1P3, PGBD2, PGF, PGLYRP2, PGM1, PGM3, PGRMC2, PHC2, PHKA2, PHLDA1, PHLDB2, PHYH, PID1, PIEZO2, PIGR, PIK3C2G, PIPOX, PIR, PITPNM2, PKD1L3, PKHD1, PKIG,
PKLR, PKP2, PLA1A, PLA2G12B, PLA2G2A, PLAAT3, PLAC8L1, PLAUR, PLCZ1, PLD1, PLEK2, PLEKHA1, PLEKHA4, PLEKHA6, PLG, PLGLA, PLGLB1, PLGLB2, PLIN1, PLIN2, PLIN4, PLIN5, PLK2, PLOD1, PLOD2,
PLOD3, PLPP3, PLPP5, PLS3, PLSCR1, PLSCR2, PLSCR4, PLVAP, PMM1, PMM2, PMP22, PNP, PNPLA3, PNPLA4, PNPLA8, POF1B, POFUT2, POLR2D, POM121L9P, PON1, PON2, PON3, POR, POSTN, POTEC,
PPARA, PPARG, PPARGC1A, PPFIBP1, PPFIBP2, PPIB, PPIC, PPL, PPP1R1C, PPP1R3B, PPP1R3C, PRAP1, PRDM7, PRDX4, PRDX6, PRELID3BP11, PRG4, PRICKLE2, PRKAB2, PRLR, PROC, PROCR, PRODH2, PROS1, PROSER2,
PROX1, PROZ, PRR18, PRRC1, PRRG1, PRSS3, PRSS45P, PRSS46P, PRSS48, PRSS50, PRSS53, PRSS8, PSAT1, PSORS1C1, PTGIS, PTGR1, PTH1R, PTPN12, PTPN21, PTPN3, PTPRB, PTPRF, PTPRG, PTPRH, PTPRK,
PTPRM, PTRH2, PVR, PXDC1, PXDN, PYGL, PZP, QPRT, QRSL1P1, R3HDML, RAB11FIP5, RAB13, RAB17, RAB1A, RAB33B, RAD51AP2, RAI14, RALGAPA2, RAMP2, RAMP3, RANBP3L, RAP2CP1, RAPGEF4, RAPGEF5, RAPH1,
RARB, RARRES2, RARS1P1, RARS2, RASD1, RASIP1, RASSF4, RASSF8, RBCK1, RBKS, RBM47, RBMS3, RBPMS, RCAN1, RCC2P7, RCL1, RCN3, RD3L, RDH10, RDH12, RDH16, RDX, REEP6, RELA, RELN,
REPS2, RER1, RFPL4A, RFPL4AP6, RGL3, RGN, RGPD6, RGR, RGS3, RGS5, RGSL1, RHBG, RHOB, RHOBTB3, RHOC, RHOD, RHOJ, RHPN2, RIDA, RIGI, RIOK3, RIPK4, RIPPLY1, RMND1, RNASE1,
RNASE13, RNASE4, RNASE7, RND1, RND3, RNF103, RNF128, RNF144B, RNF152, RNF183, RNF217, RNF2P1, RNFT1P2, RNY4P13, ROBO4, RORA, RORC, RPGR, RPL17P11, RPL17P17, RPL17P50, RPL17P51, RPL21P44, RPL39P40, RPL7AP34,
RPL7L1P10, RPL7L1P3, RPL7L1P9, RPRD1B, RPS3AP54, RPS4XP5, RPSAP70, RPSAP72, RRAS, RRBP1, RTL4, RTN4RL2, RTP3, RXRA, S100A10, S100A11P1, S100A13, S100A16, SAA1, SAA2, SAA2-SAA4, SAA4, SALL1, SAMD4A, SAMD5,
SAR1B, SARDH, SAT1, SAT2, SATB2, SCARB1, SCARB2, SCART1, SCD, SCGB2B2, SCGB3A2, SCML1, SCTR, SDC1, SDC2, SDC4, SDCBP2, SDS, SDSL, SEC14L2, SEC14L4, SEC16A, SEC16B, SEC23A, SEC24A,
SEC24D, SEC31A, SEC61A1, SEC61B, SEC63, SEL1L, SELE, SELENBP1, SELENOM, SELENOP, SELENOS, SEMA3F, SEMA4G, SEPTIN10, SEPTIN4, SERBP1P6, SERINC2, SERPINA1, SERPINA10, SERPINA11, SERPINA12, SERPINA2, SERPINA3, SERPINA4, SERPINA5,
SERPINA6, SERPINA7, SERPINC1, SERPIND1, SERPINE1, SERPINE3, SERPINF1, SERPINF2, SERPING1, SERPINH1, SERTM2, SFRP5, SFXN5, SGCE, SGK1, SGK2, SGPP2, SH2D4A, SH2D6, SH3BGRL2, SH3BP4, SH3BP5, SH3D19, SH3PXD2B, SH3RF2,
SHANK2, SHANK3, SHB, SHBG, SHC1, SHC2, SHH, SHLD2P3, SHMT1, SHMT2, SHROOM1, SHROOM2, SIGIRR, SIGLEC11, SIK2, SIL1, SIX5, SLAMF9, SLC10A1, SLC10A5, SLC10A5P1, SLC12A8, SLC13A2, SLC13A3, SLC13A5,
SLC15A1, SLC16A1, SLC16A11, SLC16A13, SLC16A2, SLC17A1, SLC17A2, SLC17A3, SLC17A4, SLC17A9, SLC19A1, SLC19A2, SLC19A3, SLC1A1, SLC1A2, SLC22A1, SLC22A10, SLC22A2, SLC22A24, SLC22A25, SLC22A3, SLC22A7, SLC22A9, SLC23A1, SLC23A3,
SLC25A10, SLC25A13, SLC25A15, SLC25A18, SLC25A42, SLC25A47, SLC26A1, SLC26A5, SLC27A2, SLC27A5, SLC28A1, SLC2A10, SLC2A2, SLC2A9, SLC30A1, SLC30A10, SLC30A7, SLC31A1, SLC34A1, SLC34A2, SLC35D2, SLC38A11, SLC38A3, SLC38A4, SLC39A14,
SLC39A5, SLC39A7, SLC39A9, SLC41A2, SLC43A1, SLC43A3, SLC44A1, SLC45A2, SLC46A1, SLC47A1, SLC47A1P1, SLC51A, SLC51B, SLC5A12, SLC5A9, SLC67A1, SLC6A1, SLC6A12, SLC6A13, SLC6A19, SLC6A2, SLC7A2, SLC7A9, SLCO1A2, SLCO1B1,
SLCO1B3, SLCO1B7, SLCO2A1, SLCO2B1, SLCO4C1, SLPI, SMAD3, SMARCA1, SMCO3, SMIM14, SMIM2, SMLR1, SMOC1, SMOX, SMTN, SNAI1, SNAI2, SNTB1, SNX18P5, SNX29P2, SNX9, SOAT2, SOD2, SORBS1, SORBS2,
SORD, SOWAHB, SOWAHC, SOX17, SOX18, SOX7, SP5, SPAG4, SPARC, SPATA1, SPATA6L, SPDYC, SPDYE20P, SPIC, SPINK1, SPMIP11, SPRY4, SPSB1, SPTLC3, SPTY2D1, SRD5A1, SRD5A2, SRP54, SRPRA, SRPRB,
SRPX, SRPX2, SSR3, ST3GAL1, ST3GAL6, ST6GAL1, STAB1, STAB2, STAP2, STARD10, STARD13, STAU1, STBD1, STC1, STC2, STEAP1, STEAP3, STEAP4, STK35, STOM, STPG3, STRCP1, SUCLG2, SUGCT, SULT1A2,
SULT1A3, SULT1C5P, SULT1E1, SULT2A1, SURF4, SUSD6, SWI5, SYF2P2, SYNE4, SYNPO, SYT12, SYT7, SYTL4, SYTL5, SYVN1, SZT2, TAC4, TACR2, TANC1, TAT, TBC1D23, TBC1D8, TBX15, TBX3, TCEA3,
TCF7L1, TCF7L2, TCIM, TCP10L, TDO2, TDRD10, TDRD15, TEAD1, TEAD3, TECRL, TECTB, TEK, TEKT5, TENT5A, TEX35, TF, TFF1, TFF2, TFG, TFPI, TFPI2, TFR2, TGDS, TGFB1I1, TGFBI,
TGFBR2, TGM2, TH, THBS1, THBS2, THNSL2, THPO, THRSP, THSD4, TIE1, TIMD4, TIMP1, TIMP3, TINAGL1, TIPARP, TIPE1, TJP1, TJP2, TLCD4, TLR2, TLX1, TM4SF1, TM4SF18, TM4SF4, TM4SF5,
TM6SF2, TM9SF1, TMC3, TMED2, TMED5, TMED7, TMEM105, TMEM120A, TMEM139, TMEM150C, TMEM176A, TMEM176B, TMEM184A, TMEM205, TMEM214, TMEM220, TMEM255B, TMEM263, TMEM37, TMEM39A, TMEM47, TMEM82, TMEM92, TMPRSS2, TMPRSS6,
TMT1A, TMT1B, TNFAIP1, TNFAIP2, TNFAIP3, TNFAIP6, TNFRSF10B, TNFRSF10D, TNFRSF12A, TNFSF14, TNN, TNS1, TNS2, TNXA, TOB1, TOM1L1, TP53INP1, TPD52L1, TPH2, TPM2, TPPP2, TPRG1, TPRG1L, TPRXL, TPSP2,
TPST1, TRABD2B, TRAM1, TRAM2, TRAPPC3L, TRGVB, TRIB1, TRIB3, TRIM10, TRIM15, TRIM31, TRIM4, TRIM5, TRIM55, TRIM80P, TRIP10, TRPC5, TRPM8, TRPT1, TRPV1, TRPV3, TRPV4, TRPV6, TSKU, TSLP,
TSPAN12, TSPAN6, TSPAN8, TSPAN9, TST, TTC34, TTC36, TTC38, TTC6, TTPA, TTR, TUBBP10, TUBE1, TULP2, TULP3, TUT7, TVP23B, TXNDC11, TXNDC5, UACA, UAP1, UBD, UBXN8, UFL1, UFM1,
UGCG, UGDH, UGP2, UGT1A1, UGT1A4, UGT1A6, UGT1A8, UGT2A1, UGT2A3, UGT2B10, UGT2B15, UGT2B17, UGT2B4, UGT2B7, UGT3A1, UNC5CL, UNC93A, UPB1, UPP2, URAHP, UROC1, USH2A, USO1, USP31, USP40,
USP9YP21, UTS2B, UVSSA, VAMP5, VASN, VCAM1, VEGFA, VEGFC, VIL1, VIP, VKORC1, VMO1, VN1R48P, VNN1, VNN3P, VSX1, VTCN1, VTN, VWA1, VWCE, VWF, WASF3, WASL, WDR19, WDR45B,
WDR72, WFDC11, WFDC2, WHAMMP3, WHR1, WHR1B, WIPI1, WNK3, WNT11, WNT3, WNT5A, WWC2, WWP1, WWTR1, XAF1, XBP1, XDH, XPNPEP2, XYLB, XYLT2, YAP1, YES1, YIF1A, YIPF3, YIPF5,
YPEL2, ZBTB16, ZCCHC2, ZCCHC24, ZDHHC9, ZFAND2A, ZG16, ZNF385B, ZNF442, ZNF511-PRAP1, ZNF571, ZNF648, ZNF684, ZNF812P, ZP3RP

Gene list: LIVER (BULK TISSUE)
